# increased DNA binding during cellular response to zinc ion

Organism: Schizosaccharomyces pombe
Source: PomBase single-locus phenotype annotations

A molecular function phenotype in which occurrence of DNA binding by a gene product is increased during a cellular response to zinc ions, when a gene or the bound DNA sequence is mutated. The affected gene product may be encoded by the mutated gene, or by a different gene.

Genes whose perturbation gives this phenotype (1):
- loz1 (zf-C2H2 type transcription factor): loz1+GFP (fusion_or_chimera, Overexpression, Chromatin immunoprecipitation experiment) PMID:31515876

Identifier: FYPO:0007092
Synonyms: increased DNA binding during cellular response to zinc
Parent terms: is a increased DNA binding
